Disease: Charcot-Marie-Tooth disease axonal type 2O
Species: Xenopus tropicalis
Database: Alliance of Genome Resources disease annotations
Description: A Charcot-Marie-Tooth disease type 2 that has material basis in heterozygous mutation in the DYNC1H1 gene on chromosome 14q32.
Identifier: DOID:0110175
Synonyms: autosomal dominant Charcot-Marie-Tooth disease type 2O; Charcot-Marie-Tooth disease, axonal, autosomal dominant, type 2O; Charcot-Marie-Tooth neuropathy, axonal, type 2O; CMT2O
Parent terms: is a Charcot-Marie-Tooth disease type 2; is a autosomal dominant disease
Evidence codes: IEA electronic annotation

Associated genes (1):
- dync2h1 (dynein, cytoplasmic 2, heavy chain 1): implicated via orthology, IEA based on DYN1 (Sce)
